SMAD4 (SMAD family member 4) (part 2 of 6)
Homo sapiens, GTRD 20.06

Method: at least one ChIP-seq meta-cluster of the factor in the promoter, -1000 to +100 bp from the transcription start site

Bound genes, continued:
ENSG00000235586 ATF5 ENSG00000262691 NUCB2 EIF2AK3 RAB3C SPAG1 AGA SCN8A HARBI1 ENSG00000254842 SLC44A2 AFG1L KCNH6 ARHGAP32 UQCC4 AC100791.1 UGCG PRR27 KRT19 IFT88 NAA60 CRK LMAN2L SYT4
ORM2 CRYL1 RNF19A PANX2 MIR6068 FMR1-AS1 GUCY1A2 PABPC1 EGR2 DDX39A SPP1 CPQ SYT17 C2orf76 RMI1 LYL1 FAM114A2 CSAD AC096649.1 TPP2 ELOVL4 AC073987.1 JAK2 DCP1B F8
COQ4 KCNIP1-AS1 GTF3C6 HCFC2 METTL14-DT PABPC4L GCG LINC02762 AC127024.3 ELP1 BDNF AL355472.2 TTYH2 ESRP1 BANF1 DMP1-AS1 GGT1 CYP11A1 ACAA2 ENSG00000258595 BCRP3 UFC1 CKMT2-AS1 PRR7 ENSG00000213594
UBA6 RBM34 PKD1P6 CD300LG MBOAT1 ABCG4 APEX1 PCDH19 ZNF189 NUDCD2 DSC3 ENSG00000242759 LCLAT1 ATOX1 MIR3161 ENSG00000258677 RFK TMSB10 PPP1R9B ENSG00000233098 STAMBPL1 RPS4XP12 PPP1R14B-AS1 KDM4C COQ6
SEL1L3 NUP43 VEGFC CAPNS1 HSH2D ENSG00000248275 LINC01431 IMPDH2 HTR1A DENND6A EIF1 EIF4EBP1 ATP9A ACSS3 ELP5 AL162231.2 ECSIT PIGF HEXA FXR2 COPS5 PCAT7 AL161729.1 MTHFD1L SELENOV
NIPAL3 ZMPSTE24 TMEM167B-DT ENSG00000237265 STAG1-DT ATP6V1FP1 ATP6V0E1 ENSG00000246250 TRPC7 ZBTB38 AC008443.4 GDPD2 LINC03051 AC079305.1 RNVU1-6 TBC1D2 YWHAH SWAP70 RDH10 GFOD2 C2CD2 ENSG00000230104 NCBP2AS2 LINC02579 CALM3
RCC2P5 PIP4K2B FTH1 MARCHF3 DEF8 SEC31A AL136376.1 ENSG00000166848 INTU RN7SL648P CD109 BCAP31 PAN3 B9D2 GBX2 ENSG00000279886 TRAPPC14 RPL31P24 C5orf63 TSPAN12 MTHFR GLRA1 ZSCAN30 AP003419.2 GUSBP2
ZNF565 NR2C2 ENSG00000256646 ZFYVE21 PKMYT1 PPP3CA-DT ENTPD6 TRMU LMNTD1 CLIP4 BCAR3 CPAP ENSG00000256030 ENSG00000225336 KLHL26 ENSG00000251535 BPNT2 PPP4R2 ARHGAP31-AS1 LNCPRESS1 SPRY3 LOC124904890 TANK KCTD21-AS1 ACTMAP
AAMP PI4KA GARS1 MIR4487 ENSG00000274717 OTUD7B CSNK1D PLEKHA5 B9D1 DPF1 TRAPPC11 HERC6 VRK3 ING1 PSMD6 HSPA2 FRMPD1 ERG28 AC026401.2 ANKIB1 OPRM1 ENSG00000277653 STAT4-AS1 TNS2 SLC25A40
RTEL1 MRPL57 TRIAP1 LRRD1 SCNN1B TIPRL SEC16A ENSG00000258633 POLR2I ROR1-AS1 STX2 CLCN4 RNF208 ST3GAL2 HSPB7 ZNF730 MIR4729 ALKBH2 MAPK1IP1L ANKRA2 ECHDC2 UBE2T LOC105371789 AC018653.3 LOC124903629
SLIT2 ZNF280A RGL3 EMID1 GCLM PARVA CACNA1A ENSG00000251521 ZNF789 ENSG00000280671 ZBTB18 AC124067.1 LOC105372165 ENSG00000252989 BBIP1 ENSG00000270504 MIX23 COLGALT1 FRMD3-AS1 ZFYVE28 ILDR1 PRANCR SRRD RBM18 LRP5L
TAF3 MITF WHR1 CDKN2D NIPSNAP2 SEC11A ENSG00000237004 ITGA6 APC2 CTSZ LINC01128 LMTK2 RWDD3 C4orf36 DTX3L RPS27L SNORD13 TOR2A TXNDC17 ENSG00000242073 SCLY CFAP119 GNAT1 RNA5SP477 ENSG00000225975
TACC1 ENSG00000226803 LMBR1 RANGAP1 ENSG00000279791 ENSG00000254635 TNFRSF8 LFNG HPS3 TSR1 ENSG00000250644 CRYBA2 ENSG00000236519 ENSG00000176700 SLC9A7P1 AC008395.1 AL592431.1 NAA50 N4BP3 TSPYL2 ENSG00000276991 GLOD4 FRG1-DT FBXO28 DGKI
ZNF26 AFF4-DT MKNK2 ENSG00000223745 MIR3613 HYPK NUP62 KCTD2 APCDD1L-DT RNF168 CDC73 ZNF236 AGXT ESR2 ATXN1 LINC02226 VPS9D1 LOC124901405 TTK H2AC25 NOL4L CPAMD8 ZFP14 ENSG00000259251 SLX4
CDKN1C ENSG00000273066 ENSG00000233929 NUCLEOLIN CEP78 MBL2 GEMIN4 FBXL5 H2BC18 AKNA AC134043.2 DNAAF8 CHCHD6 COTL1 CD72 DBR1 AC093424.1 WDR5B ENSG00000259235 PPP1R9A ENSG00000267001 DPP7 PTPRJ L3HYPDH LINC02537
STEAP2-AS1 ZDHHC20 CFAP221 PTPRD-AS1 CAP2 ENSG00000279137 GJB3 AC105935.1 RAB11FIP1 SYNRG ENSG00000280057 PROX1 KCTD21 SH3PXD2B NAE1 CXCL17 RELN SERPINB9 LAMC3 SFXN4 NFU1 NQO1-DT ZNF12 B3GNT5 ENSG00000258529
INTS7 PRPF40A AC020551.1 AL358613.2 TAF5L ASGR1 ENSG00000254363 ANKRD53 SLC25A28 LARP4B AC010997.3 CDC37L1 RPL35AP17 NPW CLMB ROCK2 SLCO4A1 FTL JAKMIP2 LTBP1 ABCC5 SPCS1 ZNF280D AC099329.1 D2HGDH
LINC01909 MARCHF2 ARHGAP4 SDAD1 ENSG00000233203 NAA30 DACT3 LINC02569 LOC124900322 MAPK10 SF3B2 TGILR PROCR FAM149B1 SRRM5 SPIDR PSMD14-DT ENSG00000238221 AL133481.1 FOXB2 ENSG00000282827 ENSG00000234509 MCRIP1 ACTR3 AC106052.1
ZNF699 AC114730.1 CHRNA7 LINC01629 FRG1 ZDHHC9 CDH3-AS1 AC007405.2 SDR39U1 RNU6-189P PPM1D ATP8A1 NRSN1 NEUROD4 RPUSD1 PSME3 MBD5 CHTF8 ING4 ZBTB11-AS1 THEM4 GNL2 RAB27B PRICKLE3 ENSG00000224128
SNORA73B NAMPT SYNDIG1 DNAAF5 SLC71A3P UBR4 GSDMD ENSG00000245322 VAPB ORC4 APCDD1 ENSG00000277072 SLC23A2 ZNFX1 GPT SH3GL2 SNHG8 LINC02098 RAP1A METTL3 ZSWIM6 MIR933 PHF23 PJA1 ENSG00000268364
EPB41L4A PELI2 CABYR LOC105274304 PYGO1 MIR626 UQCRH GTPBP6 HERC2P2 LIMA1 PDHA1 CSTF1 THAP7 RBFOX2 LOC124905134 SLC38A12 PFKL SH3BP1 MTAP TWNK ENSG00000266994 AL691403.2 GGCTP1 PKHD1L1 ATP6V0E2-AS1
TMEM60 ADAM23 SAR1A TYW1B C17orf113 LINC01293 KANSL1-AS1 BMPR1B RPS12 GLIS2 SNORD113-8 RAB37 CYB5B ANKRD17-DT APOL3 CDH6 SF3B6 PBX1 POLR1E PCYT1A DDA1 RPS27A RPS10 AC125603.1 LINC01038
CGN TEX9 HSPB9 ENSG00000235113 AC012501.2 MAFB CATSPERG ATOH8 PARLP1 CA7 FABP5 AC022509.4 HNRNPD NOP53 DLG1 NDUFA10 DPH1 CHRNB4 HSPA5 AC006449.6 CA8 TRBV8-1 MRPS31 LDHD GEMIN6
DELE1 ZFP36L2 PDGFRA KIF23-AS1 FGFRL1 AL356859.1 LOC101928053 ZBED5 TADA2A AC023137.1 TMEM138 ZHX1-C8orf76 BCRP2 ENSG00000258044 GUSBP11 NT5DC1 PRSS2 MIA2-AS1 TRIOBP HLF AC006076.1 RNA5SP155 MICA SIDT2 ENSG00000259753
SCUBE1 ZSCAN29 RRAS2 FAM234A ZNF771 TOX3 OSMR SNAPC2 MAP3K21 PKNOX2-DT RPS27 PPP2CB RPL21 ATP6V0CP3 IRF2 EME1 SIPA1 SCAND3-AS1 ENSG00000231304 E4F1 HNF4A PRPF31 ERI1 RAP2C-AS1 ENSG00000262633
CFAP276 ENSG00000271949 ME2 DCLRE1C CRY2 OSBPL1A TMEM178B PPP2R3A TIGD6 ICE2 CNGA1 LRP12 AC145207.7 PSMD9 AC034206.1 MERTK PHKA1 C1orf220 RPL18P11 AC123768.2 TPBG PPP2R3C ENSG00000275395 AC138512.1 MIR4727
DLX6 GNPTAB CNPY3 GON7 ATP2B1 LRRC49 CMPK1 PRKAB2 SAMD10 GAN UBOX5 PIP5K1B SACK1A ENSG00000269095 PLEKHF2 DEPDC1B VPS37C LOC124900275 KIFAP3 RN7SL684P FCHSD1 ENSG00000254979 FTCDNL1 ENSG00000241767 F2R
SYNE1 PPP2R2D AP2A2 FAM47E SLC11A1 SDHA HECA ANKH AC093512.1 SKAP2 MOGAT2 UGT2B7 LARP1 PJA2 ENSG00000108516 FNDC11 IL11 EIF4E3 MIR200A AC024909.1 EFHB ENSG00000214646 COMMD3 ENSG00000274944 AC145207.2
AL449423.1 RRAGC-DT RTF2 PRSS51 BRPF1 CLCF1 SMIM19 TM4SF5 DOCK1 DBNL MIR34AHG YIF1A APIP DRC10 SEMA3E TMEM222 PHF8 LINC02747 DYRK2 ROBO1 SLC4A8-AS1 RIMKLB ITPRIPL2 CFAP300 TARS3
TNFRSF10D ANGPT2 LINC01558 AL590787.1 CCAR1 CHN2 STK33 CACNA1G ENSG00000264488 NDUFC1 CMYA5 AL358334.3 USP39 ZRANB3 SLC39A5 STIMATE PKD2 ARHGEF19 PLS1 LOC105370103 FAM133B MRM3 NME1 CABP1 LINC02068
IQUB ENSG00000225173 ENSG00000224277 ASB8 MT2A ZNF860 RNF43 PLCL1 EFR3B CBX3P2 CANT1 ENSG00000225046 EP300 LINC01700 TMC4 ORM1 GPN1 DDX39B-AS1 H2AC8 WDR83 FIRRM ENSG00000267166 ENSG00000182057 SLC2A2 AKAIN1
RMDN2 CORO6 ZNF460-AS1 ENSG00000235237 MAP6 SLC52A2 SURF2 U2SURP-AS1 TNFRSF19 MIR9-1HG NRP1 PRKAA1 TOMM20 AC104985.1 ENSG00000163602 AL451069.2 GEM MCEE AMZ2 ATP2A2 ENSG00000277142 NPLOC4 RIPK1 ENSG00000204709 LOC101929408
DNAJC1 RNU6-615P SUPT6H PARP4 COQ7-DT BAP1 ENSG00000226435 ENSG00000277469 RILP SSH2 NRN1L ZFHX2 EFCAB13 GGTA1 ENSG00000269533 ENO1 MIR4787 SPECC1 SLC11A2 FITM2 LOC124902280 GNPDA1 FAM20C MIR4453HG GLT8D1
TARDBP NFIB-AS1 LIFR-AS1 JAG2 EIF4H HDAC3 TYK2 GALNT11 HK2 SCLT1 RANBP10 ENSG00000261423 SMIM35 LOC102724594 ZBED6 SLC41A3-AS1 CAMKV ENSG00000229167 SUMF2 SLC4A5 LUC7L3 DHRS4-AS1 CCT6B MAML3 TAPT1-AS1
ENSG00000277967 ZNF594 TRPV2 ENSG00000280364 PCNX4 ENSG00000261002 SFMBT1 GTF2I LAPTM4A ENSG00000232406 TTLL13 TRAV38-2DV8 SH3BP5L GTPBP3 AAMDC EFNA3 TIGD1 COBLL1 MIR4767 ZNF346 BATF ACADSB GSTP1 BZW2 ENSG00000256164
MT1G AC009902.3 EIF3K MIR3976HG ASXL1 ENSG00000254554 ABTB2 DCAF17 KHDRBS1 INTS6L GPR35 OPN5 AC013762.1 GPR50-AS1 SUB1 EPM2A-DT SNN NIPSNAP3A STARD6 DPH6-DT AL049796.1 PPA1 ENSG00000203706 CASC9 NDUFB10
MED4 ZSCAN12 AC100791.2 TTC12-DT RAB3GAP2 CD22 STRIP1 TAF1 SLC35D4 MIR6771 PTPRA SULF2 RNF217 C5orf34 SLC28A3-AS1 AL356652.1 GLI4 TMEM121 ZSCAN25 ENSG00000260411 ENSG00000263620 FGF7 LINC02880 TMC6 KRIT1
C21orf91 CMTR1 NOP2 RTN4R KHDRBS3 CCT2 ENSG00000276087 LOC107984010 ATP6V0B LINC02175 MEGF6 PSMC3IP ARID4B ENSG00000235010 FGFR2 TNFRSF10C ENSG00000223473 IGF2R DBN1 GLG1 SLC67A1 USP15 SLC30A6 RABEP1 TRAK2
KIZ LRIG3 PDZK1IP1 PFKFB3-AS1 LINC01270 UHMK1 ENSG00000251802 HACD1 TMEM223 SLC7A5P1 CSDC2 LYRM7 B3GNT2 SYNJ2BP-COX16 ENSG00000251003 RPS17P7 FMNL2 PTMS HYI INTS14 COA5 RAI1 FKBP9 AC147067.1 PATL1-DT
PLXND1 SHISAL2B SPDL1 ARF6 SETBP1-DT MBNL3 MRPL58 ENSG00000255552 ZNF350 HMBOX1 SOCS7 MAZ MT-CO2 NT5C2 AC120498.9 DTX4 RUNDC3B SSBP3 AC025465.3 GOLGA4-AS1 HOXA6 LINC02541 CKAP4 ENSG00000231988 ARHGEF3
PRSS35 NBR1 RNU6-883P ENSG00000205716 SLCO5A1 CDKN2AIP TSPAN17 NME6 CYP1B1-AS1 TRAPPC2 RAD51 AC097534.1 AC073508.3 NRN1 N4BP2L2 CIBAR1-DT SUPT7L ENSG00000272933 ZBTB11 DAP3 GLA ZNRF2 ELL PRRG1 P2RX4
TRPM3 RABIF FOXP1 XKR6 AC009403.2 LEAP2 PRAME NBPF25P ENSG00000236936 SIT1 SOD1 LOC107985532 BCL7B KRTCAP3 RUBCNL ZNF367 UVRAG LPXN PRDM15 SRXN1 COX10-DT XYLB ZNF627 LINC00910 IRX2
ZNF32 TDRD10 JAML MOGS MRGPRG-AS1 CREB3L2 PTK2B DEPDC1 DIRC3 BRMS1L RNF183 LINC01607 VAPA ZNF268 CCDC102B FBXO48 ROR1 SMIM14-DT PCM1 ENSG00000272994 ATRX ZBTB8A LGALS2 ZNF317 SLC41A1
RNF103 AFF2 NKIRAS1 ENSG00000260342 TPM1 ACADL DSCR9 PDPR2P ENSG00000270607 SKP2 CEP128 CAMKK2 PUSL1 UCHL1 RAB18 DNAAF6 ABI3 DEAF1 IFI35 SSX2IP AL031432.3 PAX9 AC113331.1 SYS1 PPP2R5C
DDX5 ZNF607 DRC8 H2BC5 PPM1H RAD51AP1 MZF1 FBH1 TONSL LINC02709 AK9 TMEM141 TAOK3 NSD3 CHRNA3 TK1 ETHE1 CCDC102A SCAND3 GLCE RNF207 ARHGAP29-AS1 KAT2A TRAFD1 PROSER1
ENOPH1 AC092675.2 ZDHHC21 LINC02274 ATOSA ENSG00000272502 PDGFC MOGAT3 KDF1 DLGAP1-AS6 PDZD2 YBX1 ARHGEF2-AS2 MAPKAP1 ENSG00000280530 ENSG00000267475 FBXO21 NIPSNAP3B NEU4 ENSG00000280233 ENSG00000230137 ORC3 AC068580.1 MAML2 SUPT16H
DNAAF9 ISLR2 ATP5F1E ENSG00000237139 TRIP4 DHX9 MAP3K7 LINC01585 NAA25 SMIM29 ACTL6B DSEL-AS1 SCAMP2 CD276 TLX1NB WDR53 CYP3A43 ATXN1L ENSG00000254699 CCDC85A MRPL13 TOMM20L UBA7 AC137579.1 SH2D5
PNISR CDC45 CSGALNACT2-DT ENSG00000250519 UNKL-AS1 MED21 ENSG00000249540 ENSG00000283151 INTS4 LOC105372480 TTC19 ENSG00000260475 HCCS LINC00937 CYP7A1 PLSCR4 ATF7IP2 AC111149.2 NOL3 NFXL1 VARS1 DBX2 SLC35F5 RNF215 AC211433.2
CPNE8 LOC124900291 LONRF1 RAC1 AGO3 TCF7L2 GUCD1 LACTB2-AS1 ISCU COL4A2 RPL36A HNF4A-AS1 ANKRD31 DMXL1 LOC101927468 H2BC11 ZIM2 MIR7-3 WDR83OS GAMT EZH2 UGT2A3 SERP1 HAPLN4 PLEKHO1
TRIM46 CCDC8 RNVU1-22 XPOT HACL2 RBMXL1 RNY1 CYP4V2 TCIM MYCBPAP LINC02408 C1QL3 CDC25C TRIM68 MXRA7 RAB26 SDHAP1 CFAP68 ARSA AMPD3 B2M AP002761.4 MLXIPL PML ENSG00000259363
MOB3C PFDN2 IKBKB ENSG00000253582 HGS TMEM51-AS1 CAMK2N1 MTCO3P47 CCDC159 AL031848.1 ENSG00000227540 PSD3 COPA KPNA1 GNA11 RPSAP54 AC026458.2 AC127002.2 FRY SPECC1-DT ENSG00000255568 MASP1 PPIH ITCH PLEC
FMN2 MIMS1 LOC101928392 ENSG00000237494 ACVR1 UBE2D3 H3-3B SOWAHB RGS2 DNAH6 HISLA ABCA8 KLHL21 TTC23L-AS1 ENSG00000205361 GMEB2 AL139035.1 ALG6 SMARCA1 OPRL1 MOXD1 LINC00485 LOC124900268 CENPS-CORT SIRPA
SPAG4 PLEKHG4B TCERG1L GATD3 NLRX1 DNAH11 AL391069.3 IFT46 TBC1D22B RASAL2-AS1 ALG3 BORCS5 GRIA2 TMEM39B ENSG00000226968 CBR3-AS1 GCN1 ENSG00000271576 ELANE THUMPD1 MFSD1 AP005264.1 RCCD1 CYP1A1 SF3A2
ZBTB17 QTRT2 ZNF691-DT SLC10A7 HAPLN1 ZBED4 TLE2 KMT2E ACAN PHYHD1 AL133346.1 DDX60 OSR2 NADSYN1 EHBP1L1 CCM2 MRPL49 ERBIN DTWD1 ADAR AC126175.2 PHACTR4 ENSG00000272205 LOC124906144 FBXO42
LINC01331 TBC1D30 ENSG00000177337 CDH24 PCED1B ARHGAP22 TTC33 MELK MDFI CASC2 ATP1B1 PACRG-AS1 IER3IP1 CTNNBIP1 RNASEH1 ENSG00000257355 AC005288.1 LRRC58 SBDSP1 MIR3181 ELAPOR1 NCK1 TMED9 XYLT2 ENSG00000223725
AC245014.3 ENSG00000271443 TMEM120B LINC02609 AL512380.2 OVCA2 PAN2 CLSTN3 ENSG00000238287 PSMA1 ZFP30 RHNO1 RSPH14 SMG1P5 NIFK-AS1 ZFAND2A GNAI1 VTRNA1-2 ENSG00000145391 CFAP299 SRPRA GCGR NEK2-DT LGMN LRG1
CIB4 ENSG00000253882 GNL1 DBIL5P PIGH RGS22 SLC25A51 ADAM28 PSCA SURF1 RNU6-10P HSD52 ENSG00000260430 DPYSL3 CBLL1-AS1 CALB1 ECHDC1 SLC48A1 COMMD2 RPS26 VESTAR FABP3 ENSG00000186184 AC069185.1 UMAD1
PWWP2B KLHL25 FHDC1 CNN1 CXCL12 DUSP18 PTRHD1 MRPL4 TSEN54 TBC1D19 CRIPTO CTDSP2 CCDC51 CDPF1 ADGRE3 RNH1 FAM227B XPOTP1 MT-TY MIR3678 PHACTR2 LGR4 CAD SULT6B1 COMMD7
S100A3 UCHL3 PRRT2 A2M-AS1 SKIC3 AL691459.1 MIR7973-1 PRO1804 SENP5 AC121761.2 FLRT3 SNRNP48 LMO4 PPP4C METAP2 H2AC7 ARHGAP11B-DT PPP6R2 LOC124904048 KCNQ1-AS1 RTKN2 RUFY1 C11orf58 THAP2 ALPL
RHBDD1 ENSG00000258474 EEF1DP6 RPL31 MRI1 DISP1 TRPC4AP CT66 MYRF CDKL1 PRSS12 FOXP2 CDH26 PLAAT5 ARMC6 FAM53B WDR36 GGH AC020922.4 RAB21 TSKU-AS1 PTGDR2 SAMD4B ZBTB4 ARHGAP15
PLPP5 ENSG00000232022 DANT2 AC092295.1 LIF C3orf49 ARHGAP20 DDX60L THAP11 PARP1 RAB11FIP5 ENSG00000213297 EPCIP-AS1 HSD17B2 POLR1HASP FMN1 IRF1 AC007655.1 AC092143.2 DNAI4 ENSG00000256083 SNORD51 C3orf38 TGFB1 WARS1
CAPS2 SRM ZNF791 SLC30A1 ADIG MPHOSPH6 ANO9 LRRC15 CRYBG1 GCSH ENSG00000197943 LRIG2 PDLIM7 OTX2 DYNLL1P6 MAL2 RASSF3-AS1 GPAM TBCEL ZNF546 ERCC1 TLNRD1 TBC1D8 MAST4 VPS11
TRAP1 MRPL51 DLX3 LINC01890 ACBD7 CKAP2L ENSG00000259374 LOC124904695 MAPKAPK5 AGAP1 ZNF385A MGMT PMS2P4 FH TLX1 ENSG00000255236 TBC1D9-AS1 PITRM1 ENSG00000243044 CNTN4 ENSG00000256159 ENSG00000267552 SESN2 IGLJCOR18 ENSG00000258568
FLJ30679 MIAT DAB1 ENSG00000262445 BAX PGD ENSG00000280032 SH3RF1 GFI1B MIR3936HG HEMK1 NRXN1 GNRHR2 MYO18B ENSG00000280163 AF111169.2 SLC17A6 ADPGK ENSG00000267518 GALR2 CENPS THOC5 SVIL LINC01414 MANBAL
GIPC2 ZBED5-AS1 STARD3 GBX2-AS1 AKT1S1 ENSG00000264187 PACRGL SMIM12 ANKHD1-EIF4EBP3 BLTP3A FAM53A AC026124.2 MBLAC1 ENSG00000256100 WDR33 MIR3665 ANKRD33 ZNF767P HDIP1 SPATS2 DFFB FDFT1 RCN1 MYO1B-AS1 MZT2B
ENSG00000267852 FRMD8 AC004233.1 TFPI AC002470.1 C8orf58 PDLIM1 ENSG00000237027 WDR93 AC243585.2 C7orf57 TCF7L1 RAB31 LINC02901 NCMAP LINC02331 SNX31 L3MBTL3 DHRS7B AKIRIN1 NABP2 POGZ SLC35F2 EED CNTLN
BARD1 SEPHS1 FRMD3 PON3 SLC29A4 MPP2 SLC25A39 RNF186 SLCO3A1 IGLV1-40 PPM1G BCL2L1 PPP1R3C AL109811.4 ENSG00000154874 ZNF362 GBGT1 GRK4 DDC ENSG00000266441 LILRA5 LGALSL ACTG1P25 MNMIP1 ENSG00000238166
OSER1-DT PARP8 ARFRP1 OTOP2 ZNF385C CRCP PIERCE1 COL9A2 RBBP9 NDE1 HSD17B1-AS1 ENSG00000272967 RPS20P29 DAGLA KCTD5 AP003064.2 AC008406.3 RAB11B-AS1 AC007993.2 ENSG00000255267 ARL15 TRAF4 ENSG00000111780 ACKR2 RDUR
TRIM3 ENSG00000240216 KCTD14 GPC1 MAP4K5 ENSG00000224671 PLEKHB2 ST3GAL3 IFFO2 WASHC4 TLCD4 SERPINA5 LUZP1 ENSG00000260101 SNTG2-AS1 USP21 MRPL38 CNOT6 KARS1 AKAP8L SLC38A10 GGA2 ENSG00000256007 MYOM3 GAS5
SENP3 MED9 TMEM150A C18orf32 AKAP8 NDUFAB1 PEX14 ENSG00000281613 RPL37A MTCH2 PVT1 NARF-AS2 PODXL2 ARPIN-AP3S2 AC103952.1 SSUH2 ENSG00000230185 WTAPP1 RPL7P38 TMEM231 CDKN1B RPL9 ENSG00000265028 OGDH OSCP1
FAM187A ENSG00000274605 TEC ZNF274 LURAP1 SLC22A4 AC008277.1 GAA FBLN5 UBASH3A RBM10 NUDT2 TWSG1-DT ETNK1-DT CCDC92 WDR20 RAF1 ENSG00000272647 MYZAP AKR1A1 ILKAP MIR30C1 TP73 QSOX2 NUP160
SIX4 ENSG00000279320 ITGB1BP2 ENSG00000264070 MDK FBXW5 ZNF8 CROCCP3 COQ8B EOLA2-DT IRF3 TXNL4A MIR4515 CDCA7L SMYD3 NR2F1-AS1 SBDS CNN3 MRPS18B HCRTR1 SNHG33 AL034428.1 CCSAP THAP5 BRD4
AL139099.4 SLC15A4 TXNDC12 OR8G1 TOB2 MIR4521 SOBP ANTXR1 ZNF764 VPS72 TSLIG1 FBXO15 ENSG00000205534 PLD6 ETNPPL ARHGEF25 RAPGEF1 ZNF260 ENSG00000272162 SLC24A4 HTD2 HSBP1 HOOK3 IFITM1 LIX1L
CFAP263 MIR375 NUP54 ENSG00000245750 LINC01739 MT-TS1 ENSG00000255234 PEX3 OR2W1-AS1 ENSG00000266969 AC010463.3 SRSF2 PLEKHG1 ATF7IP TNFSF4 TRIM2 ATOH1 RACGAP1 USP49 RAD54B LINC01134 CCDC38 PFKM ASH2L PNPLA8
LSM4 LOC442497 CA9 ZC3H3 CDH8 KRT8P12 GEMIN8 ENSG00000260005 TIE1 RN7SL698P ENSG00000229647 NCOA5 RSPH1 TEX2 ARMC9 LOC642474 ZBTB33 ENSG00000272459 SLC30A10 HCFC1 GAS6 AP000282.1 TIA1 EPB41L1 DSE
ENSG00000254273 DANCR FGD6 SNX10 LNX2 ENSG00000259522 KNSTRN AMMECR1 SPATA6L MLPH SCARNA13 MSI1 HMGN4 LOC124900637 SERPINA7 IGLV1-36 IGLV1-51 APOL6 MAT2A IER5L SIRT5 LOC105377329 SNORD58B ENSG00000225511 FGF9
NTN4 SORD2P SH2D3C XIRP2 C4BPA COX16 C6orf52 HARS2 TAF1C PEDS1-UBE2V1 KHK VDAC2 MRPL1 SERINC2 TIGD3 ENSG00000254333 SMIM15 ENSG00000250678 ENSG00000268173 CCDC148 TCEA3 ANXA4 MIR4733 GMNC NRAS
ENSG00000259054 ENSG00000273654 ENSG00000267179 PITPNA-AS1 PIK3R1 VSTM4 ZNF184 IGFL4 WASHC5 ENSG00000250622 CSDE1 ARHGEF26 MYL12B GALNT18 RUSC2 ZEB2 CST6 SAAL1 MX1 BUD23 AC025048.1 SERPINH1 KANK2 HACE1 TUBG2
DLEU2 ENSG00000230021 GPX3 ALG13 KBTBD6-DT STAG3L5P CD82 NUP214 ABCA11P AQP11 ENSG00000230204 USP19 CHKB-DT CNOT3 TXNL4B PARS2 ENSG00000283023 RBP4 PTGFRN TMEM242 AL359182.1 PLEKHA8P1 CYP17A1-AS1 ZNF286B AC073127.1
TBL1XR1 AC004771.4 HSD17B14 DFFA HSPB1 ENSG00000224465 SEPTIN7-DT A2M SNRPD3 ENSG00000269019 SMCHD1 KAAG1 DCAKD MTHFD2L BOLA1 CDK19 RET ENSG00000232504 CADPS NFATC4 ENSG00000280028 TUBB6 RERE ZNF428 SLC19A1
MED11 ENSG00000258256 GPR199P TNS2-AS1 GPC5 CHEK2 PRX LBR YWHAG CDC40 SSB AGPAT5 ENSG00000235214 MT-TL2 G6PD FOSB CFAP52 C10orf88B SLC35F1 SIK2 LOC101929566 SRGAP2 GDPD1 CAPG MST1
CHST13 EXOSC8P1 LINC01547 CALB2 FRMD6-AS1 WASF1 MEMO1P4 MBOAT7 IFI27L1 ENSG00000239911 MIR3621 HMX1 COPZ1 LINC01820 CIAO2B ENSG00000255921 TXNDC15 AC007849.1 ADPRM ENSG00000265758 NUDT18 ENSG00000256969 ENSG00000214559 LINC02733 ECI2
LSMEM2 ZNF566 AC125613.1 MTUS1 ENSG00000255513 TEX19 ELFN1 RPS6KB1 MIR2117HG MOSPD3 ETAA1 NCF4-AS1 AC137630.3 FMNL1 ARAP1 ENSG00000151327 PHF11 SLC12A8 ENSG00000237753 ENSG00000225741 MCRIP2 ATF1 MYEF2 MATK DNAJA1
RDH10-AS1 RNU6-1 ANXA2 TPRKB CELF1 SLC33A1 TIPARP AC008750.5 GOLIM4 AC007731.3 MYH10 TMUB1 ENSG00000228175 APC AHI1 SEC22C MRPS15 PGF SPATA7 MRPS31P5 PIGV MICAL1 ENSG00000137843 FZR1 DYRK3-AS1
AL139161.1 NMD3 FAM157A LINC00462 KLF3 CARMIL1 RERGL PNRC1 AC008083.2 LOC102724877 PCDHB9 NSMCE3 ENSG00000279711 BNIP1 VMAC ENSG00000228933 SULF1 TSPAN9 AMIGO2 ENSG00000270954 ENSG00000261485 TM9SF4 IRF5 MED29 AL356309.2
SUCLG2-DT AKR1D1 AFTPH HSBP1L1 FAM81A TBC1D1 KCNQ1OT1 ENSG00000231991 POLR1A LOC105369187 CYTH2 TIGD5 TAS2R6P ENSG00000269153 SF1 RMI2 TARBP2 CHILL1 CYP4F3 FZD5 AHR TSR3 DST RPS28 JADE3
LINC02823 SEC1P LEPR ZNF596 EVL CCDC61 LYRM1 ZDHHC17 FBXW9 TRMT44 CBFA2T2 WBP2 HS3ST2 UQCC6 MFSD6 ORAI1 H3-3A ENSG00000232117 PRKD3 RAN VWA8-AS1 ENSG00000281938 ZNF524 SPTLC2 ABCC2
ANKMY2 ANKRD42 AC005379.1 PATZ1 TRIM65 NAALAD2 AC008738.6 ENSG00000226954 AL353708.3 ISOC2 FGF14-AS2 PRODHLP NR2F6 ENSG00000196826 GABARAPL1 RBM14 AC005828.4 STRA8 ENSG00000260209 LINC03009 LINC02168 SMARCAD1-DT CLN8-AS1 PSMD7 C12orf75
ZNF582 LOC101927588 GLI2 AC073655.1 F5 BKGD PGRMC2 DNAJB4 LINC01508 PDE2A PKD2L1 LINC03143 TAT-AS1 BMP2K-DT ECI2-DT TRPV6 PTGER2 DHX34 MYCBP2-AS1 TINCR ACADS ENSG00000181741 ACSM2B AL353651.1 ENSG00000256966
STK16 SREK1IP1 STK38 LINC01770 AC024575.1 LINC01716 SMIM20 SNHG3 TCP11L2 NLN DIS3L ENSG00000226864 CCZ1B RPL23AP18 TNFRSF12A LOC124904154 CDC42BPA RFTN1 RPL10P17 EGR4 SEPTIN1 ENSG00000253688 ENSG00000258982 TMLHE RAB11FIP3
IL4I1 AC002310.4 DHX30 ENSG00000149557 TRIM8 RAD21-AS1 ATP6V1B1-AS1 BORA ENSG00000278998 SATB2 ENSG00000280987 RIOK2 ENSG00000279140 PALM3 FARP1 MED20 ZSWIM9 LOC107986453 APOA1 DYNC1I1 PICK1 ENSG00000237021 SNIP1 CYP17A1 NTN1
CRACD OPRD1 ENSG00000282804 SNRPF-DT CDC42EP1 ADPGK-AS1 ANKRD42-DT RACK1 ENSG00000223398 PYROXD1 CDKN2B-AS1 ZFP37 CCNB2 TLE3 ENSG00000246095 CGRRF1 UBXN2B HCG27 COA1 IRF2-DT CD99 COMMD6 WDR45 FANCD2 MIR6864
HIKESHIP2 RNU5E-1 AC117386.2 PFKFB1 TRCG1P ZNF227 HIGD1A ENSG00000273341 NMNAT1 NFASC U2AF2 PTPRG WAPL-DT SOS1 EPHB1 RNU12 KRTCAP2 RPL19 YY1 DYNLRB1 ENSG00000236168 GABPB2 ENSG00000254893 CCDC12 NCR3LG1
PRKCQ ENSG00000235280 ALDH3A2 MIR133A1HG TTLL12 RNU6-922P ARHGEF17-AS1 NEUROG2 NFATC2IP RPS17P13 SFPQ SLC38A2 TAFA2 MTG2 ZNF653 CTSL LINC02875 AC067750.1 CFAP46 FAM131B-AS2 RPS3A LSM2 LOC124900421 KRT18P16 RPS2P46
BX539320.1 SLC66A3 EDN1 LINC00652 PCSK7 FAM8A1 RNY4P30 TSHZ1 NR4A3 TSHR PATJ AC007250.1 LINC01315 CABLES2 ENSG00000257800 ENSG00000254973 ENSG00000228485 IGFLR1 SLC9B1 TP53BP1 KIAA0930 AGFG2 ARMC10 ETFDH ENSG00000268744
TOMM7 AC068675.1 AC016876.3 MANCR ENSG00000250362 TM6SF2 CCDC43 EIF4EBP2 TMEM37 SLC9A6 GPX4 OXCT1 WNK4 ARHGEF11 DNAI1 ENSG00000275559 LAMB2 ENSG00000230910 ENSG00000111850 MRPS27 ENSG00000233858 BAIAP2-DT PCCA RBM4 CRLS1
DDX11L10 AC012615.4 LINC00365 H1-4 ITPRID2 H4C16 ST3GAL5 ZNF711 NAP1L3 ADK CSF3 XRCC3 PRKAG2 ITIH4 SNX2 DENND2B UNC119 PSMD4 NUAK1 MT-RNR2 CPE CDADC1 YTHDF2 DOK7 H3C9P
AMD1 LRCH1 OTUD7A CBL ENSG00000244627 ENSG00000260778 NPM2 PACC1 TSSK3 TRIM24 ABALON RBM28 TFCP2 AP4E1 ZSWIM3 LINC01831 GSDMB ARHGAP17 MYEOV SPG11 SLC14A1 PDE1B ZZZ3 LNP1 ENSG00000249740
AC026803.2 RNU6-728P NACA ENSG00000272438 SLC24A1 AC009133.4 ENSG00000245468 TTC9C CLDN6 SLC66A1 H2AC12 ANO6 NPPA-AS1 PHLDA3 AC013394.1 ENSG00000250048 EXOSC3 ENSG00000279430 CLPP QDPR TM4SF1 PLXDC1 AC015802.5 RWDD1 AC108058.1
AP001025.1 LINC02131 ALDH2 BIN1 EEF1D ENSG00000259738 FARSA MLH3 PRP4K AC022364.1 ENSG00000204860 EEIG1 TMPO PGM2 AL136298.1 ENSG00000219702 CLP1 POLRMT GTF2F2 ENSG00000202360 CYP2U1 RN7SL3 CYP4F2 CIB2 ENSG00000248925
NUP50-DT OGFR-AS1 DIDO1 AC008676.1 CNGB1 AGPS ENSG00000231154 IL40 ADGRG3 MVK LMO1 AC017083.1 TDRD7 ZNF230 BEND4 ENSG00000279488 ULBP3 TMEM272 SYNGR4 ACAT1 METTL5 MIR219A1 ARL6IP5 ENSG00000279602 AUP1
ENSG00000259867 OTOAP1 GNAL SLC4A7 LAMP1 ENSG00000197445 DCP2 ENSG00000255327 PCGF3 NIPAL2 AL442128.2 ENSG00000231294 JARID2 VPS16 MIR4421 SPIN1 UBB ENSG00000259687 PLEKHG5 CBX1 TRPS1 TXNRD1 HRGP1 LINC02985 HADHA
TPX2 ABR NDC80 TMEM131L C1orf52 SETD5 SHROOM1 LOC101927344 MADCAM1 TBCC JPH4 GLTPD2 ENSG00000258082 AP006748.1 RALB EPHX1 TLCD3A TSPAN11 SLMAP MTARC1 RBM27-POU4F3 SGO2 ATP13A5 GNG10 EYA1
PRKCZ TTPA FUBP3 SLC25A33 DKK2 ELOVL6 H2AZ1 FOXRED1 MRPL3 MIR4458HG ACAD11 HBS1L RUSC1 STAG3L4 MARS2 MCM5 LINC02205 FXYD7 TSPEAR-AS1 MAF ENSG00000198788 CDHR3 H2AC13 E2F7 WWP1
ENSG00000241907 TMEM114 PAM PPP3CA ENSG00000268133 IQSEC3 ZNF641 ENSG00000272645 RNF182 ROPN1L ENSG00000260571 SPTY2D1 ST7-OT4 LYRM2 PCMTD1 Metazoa_SRP MAPK11 AC020910.5 SGO1 ARHGAP11A SCN5A LINC02608 AC073046.1 LOC124900324 DNPH1
CCS EXOC1 FUT6 ZDHHC8 ACOT6 AK7 TBR1 ZDHHC4 TERF1 BTBD1 CTSH NOP10 RRP8 NRAL AL392172.1 LTB4R2 CALM2 KIF21A CFAP65-AS1 TNFRSF9 SUN2 OTULIN-DT PPA2 HYAL1 LOC284788
IMP3 ERCC5 LRRC32 DUSP28 HOXB-AS1 CAPZA2 SHLD3 PSD2-AS1 AMOTL1 MAP4K2 ENSG00000233038 AL121944.1 USP42 VNN3P TMEM86A KIF25 ENSG00000234690 C5orf24 ENSG00000257129 APOLD1 IFNGR1 EMC4 SALL1 TMEM70 LOC400622
FAXC GLTP MRPS12 AC040914.1 MMUT GOLT1B FCHO2 ZNHIT3 AMN1-AS1 ERGIC1 LRRC36 ARHGAP18 ENSG00000275944 INTS6 DHRS3 ENO3 RFXANK SLC25A12 MOB3A HSPA6 DMAP1 ENSG00000276530 AC008440.3 RPL36AL TTC39C
AC018761.2 USP34-DT ATF6-DT ANGPTL1 PHGDH PDE7A PREP GRAMD4 ATP2C1 ZC3H11A GDPGP1 RBM15 TAF9 ZEB1-AS1 LINC01968 RABAC1 AL358933.1 ENSG00000254483 C2CD3 PCSK6 SASS6 MRFAP1 LRMDA AC006449.2 TOP1
ZNF232-AS1 GAL3ST1 ENSG00000228265 ENSG00000141979 C18orf54 SNAPIN ZNRF3 GRK5 HEATR3 ENSG00000279988 ENSG00000279901 AC022511.1 MUTYH ADH6 OLFML2A AL450992.1 CEP41 GPR39 C12orf57 LINC02210-CRHR1 CAPN2 CTBP1 MIER1 AL445288.1 EFTUD2
PSMD3 PEX1 YPEL5 UGDH-AS1 PPP1R10 RBM17 ZNF282 MAPKAPK5-AS1 PUS7 CPED1 LINC01082 PANK1-AS1 CD47 CD99L2 LINC01623 IQCE TMOD3 RTP3 H4C8 ALDH6A1 ANKRD62 EIF2S3 AC097358.2 ZNF138 DMKN
FGFR1 CCNF PDLIM4 TMC8 UBE2K MYL5 ENSG00000232873 TOR4A DEFB133 DDAH2 CERKL CEP63 GDF7 ENSG00000227236 GRK2 TNNI2 TENT4A RALYL RNU7-1 RARB SNHG29 CD7 FBXO34-AS1 AK3 AC126763.1
AC020765.2 CAV1 PRR16 MCHR1 ENSG00000202512 PDCD2 ATF4 RUSF1 AL354861.3 RRAD ZNF718 CYP2R1 SLC25A10 ZNF536 PSMG1 SSBP4 MOAP1 ENSG00000279306 MAPK8IP3 ZNF200 PYCARD CCDC69 PDE6B LRRC51 POLR2B
PSIP1 ENSG00000231187 LOC105374428 AP3B2 SPC25 HEATR5A-DT SHCBP1 ENSG00000214265 LZTR1 AP001172.2 PEMT ICMT-DT NDC1 NACC2 LINC02582 ENSG00000250728 HMG20A BCL6 PCAT19 SLC35D2 ENSG00000244300 BIRC5 OBSCN ANKRD65 MAP2
ENSG00000272057 TLCD1 GPR157 CCDC150 GAU1 AC231533.1 MIR3195 ZNF706 TMEM216 ENSG00000255730 TSLIG3C SNORD114-15 H3C4 SEC24B UBOX5-AS1 RNU6-993P TNNC2 TEDC2 ENSG00000124593 PTP4A2 ENSG00000225675 ENSG00000215483 SCTR-AS1 LINC02236 CAMSAP2
